endoplasmic reticulum exit site
Gallus gallus, Gene Ontology annotations

An endoplasmic reticulum part at which COPII-coated vesicles are produced.

Identifier: GO:0070971
Synonyms: ER exit site; transitional ER
Parent terms: is a cellular anatomical structure; part of endoplasmic reticulum
Aspect: cellular component
Evidence codes: IBA biological aspect of ancestor; IEA electronic annotation; ISS sequence or structural similarity

Genes annotated directly (8):
- MPPE1 (metallophosphoesterase 1): located in, ISS
- PREB (prolactin regulatory element binding): is active in, IEA
- SEC16A (SEC16 homolog A, endoplasmic reticulum export factor): is active in, IBA | located in, IEA
- SEC16B (SEC16 homolog B, endoplasmic reticulum export factor): is active in, IBA | located in, IEA; ISS
- SEC23A (Sec23 homolog A, coat complex II component): is active in, IBA | located in, IEA
- SEC23B (Sec23 homolog B, coat complex II component): is active in, IBA | located in, ISS
- SEC31A (SEC31 homolog A, COPII coat complex component): is active in, IBA | located in, IEA; ISS
- SURF4 (surfeit 4): is active in, IEA

Genes annotated directly: is active in, IBA (8):
MIA2, MIA3, SAR1A, SEC24A, SEC24B, SEC24C, SEC24D, SEC31B

Genes annotated directly: located in, IEA (5):
APOB, LRRK2, TMED5, YIPF5, PDCD6
